negative regulation of vascular associated smooth muscle cell migration (GO:1904753)
Rattus norvegicus, miEAA, GO Annotations indirect mature

microRNAs (8):
- rno-miR-133a-5p
- rno-miR-141-3p
- rno-miR-145-5p
- rno-miR-21-5p
- rno-miR-293-5p
- rno-miR-29c-3p
- rno-miR-338-3p
- rno-miR-9a-5p
